Organism: Homo sapiens
Source: Enrichr library Rummagene signatures
Set type: gene sets mined from supplementary tables of open-access papers
Resource: https://rummagene.com/

Labelled down (133):
ABCB7, ACHE, ACOT12, ACSL3, ACTG1, ADAM10, ADAMTS20, AGAP3, ANO5, ANTXR1, APEH, ARSI, B4GALNT4, BAG1, BRD1, CACNA1B, CACNG7, CACNG8, CCN1, CD37, CDH22, CFAP46, CHGA, CHRNB2, CINP,
CLIC6, CMKLR1, CNOT6L, CNRIP1, CRAMP1, CTSC, CUL1, DCK, DISP1, DNAH17, EHBP1, EHBP1L1, ELP5, EMC9, EPN3, ESF1, FAM117A, FHIP1B, FIBCD1, FOXA3, FOXE3, GABBR1, GABRA2, GABRA3, GDPD5,
GIPC1, GIT1, GLI3, GNG10, GNG3, GRB14, GRK3, HEG1, HOXB13, ICAM2, ID1, IFT140, IRF3, JMJD7-PLA2G4B, KRT1, LAMP2, LAX1, LMNB1, LMO1, LRRC23, LSP1, LTBP4, MAPK8IP2, MATN2, MBOAT7,
METTL21C, MLLT6, MOB3A, MPPED1, MRAS, MRC2, MRGBP, MUS81, MYCBP2, NELFB, NNT, NOTCH3, NUDT15, OGFOD2, OTOG, PABPN1, PKMYT1, PLA2G4B, PLPPR1, PNKP, POLR2H, PRICKLE2, PXYLP1, RAB40A, RAB40AL,
RAB40B, RAD52, RASIP1, RNF39, SAMHD1, SCRN1, SDCBP2, SELENOI, SHISA7, SHROOM1, SLC35H1, SNX12, SSBP2, SSC5D, STRN4, TAGAP, TASOR2, TENT4B, TMEM182, TMEM38A, TMEM52B, TPBG, TRIM3, TTBK1, TWNK,
ULK2, USP5, VPS9D1, WNT9A, YBX2, ZAP70, ZNF770, ZSWIM9

Gene list: PMC8335898-12864 2021 7904 MOESM3 ESM.xlsx-down Fts1 Vs Fs1-Unnamed 7
Study: PMC8335898
